Organism: Homo sapiens
Source: miEAA, miRPathDB GO Molecular function mature

microRNAs (1):
- hsa-miR-3144-3p

microRNA set: polyubiquitin modification-dependent protein binding
